Organism: Macaca mulatta
Source: Gene Ontology annotations
Aspect: cellular component
Evidence codes: IBA biological aspect of ancestor; IEA electronic annotation

Genes annotated directly (1):
- PIK3C3: part of, IEA; IBA

Genes annotated directly: part of, IBA (4):
BECN2, PIK3R4, UVRAG, BECN1

GO term: phosphatidylinositol 3-kinase complex, class III, type II
A class III phosphatidylinositol 3-kinase complex that is involved in vacuolar protein sorting (VPS) via endosomes. In budding yeast, this complex consists of Vps30p, Vps34p, Vps38 and Vps15p.
Identifier: GO:0034272
Parent terms: is a phosphatidylinositol 3-kinase complex, class III
